GO term: detection of peptidoglycan
Species: Macaca mulatta
Database: Gene Ontology annotations
Description: The series of events in which a peptidoglycan stimulus is received by a cell and converted into a molecular signal. Peptidoglycan is a bacterial cell wall macromolecule.
Identifier: GO:0032499
Parent terms: is a detection of molecule of bacterial origin; is a response to peptidoglycan
Child terms with annotated genes: detection of muramyl dipeptide (1)
Aspect: biological process
Evidence codes: IEA electronic annotation

Genes annotated directly (1):
- TREM2 (triggering receptor expressed on myeloid cells 2): involved in, IEA

Further genes annotated to more specific terms (1):
- NOD2 (nucleotide binding oligomerization domain containing 2)
